catalytic activity, acting on a nucleic acid
Drosophila melanogaster, Gene Ontology annotations

Catalytic activity that acts to modify a nucleic acid.

Identifier: GO:0140640
Parent terms: is a catalytic activity
Child terms with annotated genes: helicase activity (86); nuclease activity (117); mRNA cytidine N-acetyltransferase activity (1); catalytic activity, acting on DNA (142); catalytic activity, acting on RNA (296); annealing activity (3); G-quadruplex unwinding activity (1)
Aspect: molecular function
Further genes annotated only to more specific terms: 413
Evidence codes: IEA electronic annotation

Genes annotated directly (2):
- Mettl4 (Methyltransferase like 4): enables, IEA
- l(1)G0020 (lethal (1) G0020): enables, IEA
